# nasal type extranodal NK/T-cell lymphoma

Organism: Rattus norvegicus
Source: Rat Genome Database disease ontology annotations
Evidence codes: ISO sequence orthology

A mature T-cell and NK-cell lymphoma that is characterized by an often angiocentric and angiodestructive cellular infiltrate composed of EBV positive NK/T cells.

Genes annotated directly (9):
- Abcb1a (ATP binding cassette subfamily B member 1A): severity, ISO PMID:18756548
- Cd274 (CD274 molecule): disease progression, ISO PMID:27595782
- Cflar (CASP8 and FADD-like apoptosis regulator): ISO from CTD PMID:15924153
- Fas (Fas cell surface death receptor): ISO PMID:12466128
- Gpx3 (glutathione peroxidase 3): treatment, ISO PMID:29496492
- Jak3 (Janus kinase 3): ISO from CTD PMID:22705984
- Prdm1 (PR/SET domain 1): disease progression, ISO PMID:24438193
- Stat3 (signal transducer and activator of transcription 3): ISO PMID:17225522
- Stat5b (signal transducer and activator of transcription 5B): ISO from CTD PMID:29200404

Identifier: DOID:0080797
Synonyms: extranodal NK-T-cell lymphoma; Extranodal NK T Cell Lymphoma, Nasal; Extranodal NK T Cell Lymphoma, Nasal and Nasal Type; Extranodal NK-T-Cell Lymphomas
Parent terms: is a mature T-cell and NK-cell lymphoma; is a T-cell non-Hodgkin lymphoma; is a nasal cavity cancer
